# Norovirus Hu/GII.4/NIHIC28.5/2012/USA capsid protein VP1 (gene: VP1)

Organism: Homo sapiens
Source: Enrichr library Virus-Host PPI P-HIPSTer 2020
Set type: human proteins that interact, or are predicted to interact, with a virus or viral protein
Resource: http://phipster.org/

Genes (57):
AP2A1, APP, ATM, B2M, BAG3, BRCA1, CD8A, CDK2, CSNK2A1, CTNNB1, CUTA, EGFR, ELAVL1, ENO1, EP300, ERBB2, ERBB3, EZR, FLNA, FN1, GRB2, GRK2, GSK3B, HLA-DMA, IGSF8,
ITGA4, LGALS1, LILRB1, MSN, NEDD8, NFKB1, NPM1, PFAS, PIK3R1, PSMB6, RELA, SFN, SQSTM1, SRC, STAT1, STAT3, SUMO1, SUMO2, TARS1, TERF1, TERF2, THBS1, TRIB3, TRIM21, UBD,
VCAM1, YWHAB, YWHAE, YWHAG, YWHAH, YWHAQ, YWHAZ
